GO term: nuclear mRNA surveillance of mRNA 3'-end processing
Species: Candida albicans SC5314
Database: Gene Ontology annotations
Description: The set of processes involved in identifying and degrading mRNAs with incorrectly formed 3'-ends within the nucleus.
Identifier: GO:0071031
Synonyms: nuclear mRNA catabolic process of mRNA with aberrant 3'-ends; nuclear mRNA quality control of mRNAs with aberrant 3'-ends
Parent terms: is a nuclear mRNA surveillance
Aspect: biological process
Evidence codes: IBA biological aspect of ancestor; IEA electronic annotation

Genes annotated directly (3):
- CAALFM_C112350WA (exosome catalytic subunit): acts upstream of or within, IEA | involved in, IBA
- CAALFM_C109790CA (TRAMP complex RNA-binding subunit): involved in, IBA
- CAALFM_C402090CA (exosome non-catalytic core subunit): acts upstream of or within, IEA
